positive regulation of endothelial cell activation (GO:1904989)
Homo sapiens, miEAA, GO Annotations mature

microRNAs (1):
hsa-miR-92a-3p
